# PGR (progesterone receptor) (part 9 of 14)

Organism: Homo sapiens
Source: GTRD 20.06
Method: at least one ChIP-seq meta-cluster of the factor in the promoter, -1000 to +100 bp from the transcription start site

Bound genes, continued:
GPR78, GPR79P, GPR82, GPR83, GPR85, GPR87, GPR88, GPR89P, GPRACR, GPRASP1, GPRASP2, GPRASP3, GPRC5A, GPRC5B, GPRC5C, GPRC5D-AS1, GPRIN1, GPRIN2, GPRIN3, GPS1, GPS2, GPS2P2, GPSM1, GPSM2, GPSM3,
GPT, GPT2, GPX1, GPX2, GPX3, GPX4, GPX6, GPX7, GPX8, GRAMD1A, GRAMD1B, GRAMD1C, GRAMD2A, GRAMD2B, GRAMD4, GRAP2, GRASLND, GRB10, GRB14, GRB2, GRB7, GREB1, GREB1L, GREB1L-DT, GREM1,
GREM1-AS1, GREM2, GREP1, GRHL1, GRHL2, GRHL2-DT, GRHL3, GRHPR, GRIA1, GRIA2, GRIA3, GRIA4, GRID1, GRID1-AS2, GRID2, GRID2IP, GRIFIN, GRIK1, GRIK3, GRIK4, GRIK5, GRIN1, GRIN2A, GRIN2B, GRIN2C,
GRIN2D, GRIN3A, GRIN3B, GRINA, GRIP1, GRIP2, GRIPAP1, GRK1, GRK2, GRK3, GRK3-AS1, GRK4, GRK5, GRK6, GRK7, GRM1, GRM2, GRM3, GRM4, GRM5, GRM5P1, GRM6, GRM7, GRM7-AS3, GRM8,
GRN, GRP, GRPEL1, GRPEL2, GRPR, GRSF1, GRTP1, GRTP1-AS1, GRWD1, GS1-24F4.2, GS1-600G8.3, GSAP, GSC, GSDMA, GSDMB, GSDMC, GSDMD, GSDME, GSE1, GSE1-AS1, GSEC, GSG1L, GSG1L2, GSK3A, GSK3B,
GSK3B-DT, GSKIP, GSN, GSN-AS1, GSPT1, GSPT2, GSR, GSS, GSTA4, GSTA5, GSTCD, GSTK1, GSTM1, GSTM2, GSTM3, GSTM3P1, GSTM4, GSTM5, GSTO1, GSTO2, GSTO3P, GSTP1, GSTT4, GSTZ1, GSX1,
GSX2, GTF2A1, GTF2A1-AS1, GTF2A1L, GTF2A2, GTF2B, GTF2E1, GTF2E2, GTF2F1, GTF2F2, GTF2H1, GTF2H2C, GTF2H3, GTF2H4, GTF2H5, GTF2I, GTF2I-AS1, GTF2IP12, GTF2IP15, GTF2IP4, GTF2IP9, GTF2IRD1, GTF2IRD1P1, GTF2IRD2B, GTF3A,
GTF3AP2, GTF3C1, GTF3C2, GTF3C2-AS1, GTF3C2-AS2, GTF3C3, GTF3C4, GTF3C5, GTF3C6, GTF3C6P3, GTPBP1, GTPBP2, GTPBP3, GTPBP4, GTPBP6, GTPBP8, GTSE1, GTSE1-DT, GTSF1, GUCA1A, GUCA1C, GUCA2A, GUCD1, GUCY1A1, GUCY1A2,
GUCY1B1, GUCY1B2, GUCY2D, GUF1, GUK1, GULP1, GUSB, GUSBP1, GUSBP11, GUSBP12, GUSBP2, GUSBP5, GVQW3, GXYLT1, GXYLT1P6, GXYLT2, GYG1, GYG1P1, GYG2, GYG2P2, GYPC, GYS1, GZF1, GZMB, H1-0,
H1-1, H1-10, H1-2, H1-3, H1-4, H1-5, H1-6, H1-7, H1-8, H1-9P, H2AC1, H2AC10P, H2AC11, H2AC12, H2AC13, H2AC14, H2AC15, H2AC16, H2AC17, H2AC20, H2AC21, H2AC25, H2AC2P, H2AC4, H2AC6,
H2AC7, H2AC8, H2AC9P, H2AJ, H2AL3, H2AX, H2AZ1, H2AZ2, H2AZ2-DT, H2AZP7, H2BC1, H2BC10, H2BC11, H2BC12, H2BC13, H2BC14, H2BC15, H2BC16P, H2BC17, H2BC18, H2BC21, H2BC26, H2BC27P, H2BC2P, H2BC3,
H2BC4, H2BC5, H2BC6, H2BC7, H2BC8, H2BC9, H2BP3, H2BP5, H2BP6, H2BW2, H3-3A, H3-3B, H3-4, H3-5, H3C1, H3C10, H3C11, H3C12, H3C13, H3C4, H3C5P, H3C6, H3C7, H3C8, H3C9P,
H3P13, H3P15, H3P18, H3P19, H3P20, H3P29, H3P36, H3P42, H3P43, H3P7, H3Y1, H3Y2, H4C1, H4C11, H4C12, H4C13, H4C16, H4C2, H4C3, H4C4, H4C5, H4C6, H4C7, H4C8, H4C9,
H6PD, HAAO, HABP2, HABP4, HACD1, HACD2, HACD3, HACD4, HACE1, HACL1, HACL2, HADH, HADHA, HADHB, HAGH, HAGHL, HAGLR, HAL, HAMP, HAND1, HAND2, HAND2-AS1, HAO2, HAO2-IT1, HAP1,
HAPLN1, HAPLN2, HAPLN3, HAPLN4, HAPSTR1, HAPSTR2, HAR1B, HARBI1, HARS1, HARS2, HAS1, HAS2, HAS2-AS1, HAS3, HASPIN, HAT1, HAUS1, HAUS2, HAUS3, HAUS4, HAUS5, HAUS5-DT, HAUS6, HAUS6P1, HAUS7,
HAUS8, HAVCR1, HAVCR2, HAX1, HBA1, HBAP1, HBD, HBE1, HBEGF, HBG2, HBM, HBP1, HBS1L, HBZ, HBZP1, HCAR1, HCAR2, HCAR3, HCCAT5, HCCS, HCCS-DT, HCFC1, HCFC1-AS1, HCFC1R1, HCFC2,
HCG11, HCG15, HCG18, HCG20, HCG22, HCG25, HCG27, HCG4P8, HCG9, HCK, HCLS1, HCN1, HCN2, HCN3, HCN4, HCP5, HCRT, HCRTR1, HCST, HDAC1, HDAC10, HDAC11, HDAC11-AS1, HDAC1P2, HDAC2,
HDAC3, HDAC4, HDAC4-AS1, HDAC5, HDAC6, HDAC7, HDAC8, HDAC9, HDC, HDDC2, HDDC3, HDGF, HDGFL1, HDGFL2, HDGFL3, HDHD2, HDHD3, HDHD5, HDHD5-AS1, HDIP1, HDLBP, HDX, HEATR1, HEATR3, HEATR4,
HEATR5A, HEATR5A-DT, HEATR5B, HEATR6, HEBP1, HEBP2, HEBP2P1, HECA, HECTD1, HECTD2, HECTD3, HECTD4, HECW1, HECW2, HECW2-AS1, HEG1, HEIH, HELB, HELLS, HELQ, HELT, HELZ, HELZ2, HEMGN, HEMK1,
HEMK2, HENMT1, HEPACAM, HEPH, HEPHL1, HERC1, HERC2, HERC2P2, HERC2P3, HERC3, HERC4, HERC5, HERC6, HERPUD1, HERPUD2, HERPUD2-AS1, HES1, HES2, HES3, HES4, HES5, HES6, HES7, HESX1, HEXA,
HEXA-AS1, HEXB, HEXD, HEXIM1, HEXIM2, HEXIM2-AS2, HEY1, HEY2, HEY2-AS1, HEYL, HFE, HFM1, HGD, HGF, HGFAC, HGH1, HGS, HGSNAT, HHAT, HHATL, HHATL-AS1, HHEX, HHIP, HHIP-AS1, HHIPL1,
HHIPL2, HHLA2, HIBADH, HIBCH, HIC1, HID1, HID1-AS1, HIF1A, HIF1A-AS3, HIF1AN, HIF1AP1, HIF3A, HIGD1A, HIGD1AP13, HIGD1B, HIGD1C, HIGD2A, HIGD2AP1, HIGD2B, HIKESHI, HILPDA, HILPDA-AS1, HINFP, HINT1, HINT2,
HINT3, HIP1, HIP1R, HIPK1, HIPK1-AS1, HIPK2, HIPK3, HIPK4, HIRA, HIRIP3, HISLA, HIST1H3B, HIST1H3C, HIST2H2AA3, HIVEP1, HIVEP2, HIVEP3, HJURP, HJV, HK1, HK2, HK2-DT, HK3, HKDC1, HLA-A,
HLA-B, HLA-C, HLA-DMA, HLA-DMB, HLA-DOA, HLA-DOB, HLA-DPA1, HLA-DPB1, HLA-DPB2, HLA-DQA1, HLA-DQB1, HLA-DQB2, HLA-DRA, HLA-DRB1, HLA-DRB6, HLA-E, HLA-F, HLA-F-AS1, HLA-H, HLA-J, HLA-K, HLA-L, HLA-V, HLCS, HLCS-AS1,
HLF, HLMR1, HLTF, HLTF-AS1, HLX, HLX-AS1, HM13, HM13-AS1, HM13-IT1, HMBOX1, HMBS, HMCES, HMCN1, HMCN2, HMG20A, HMG20B, HMGA1, HMGA2, HMGA2-AS1, HMGB1, HMGB1P11, HMGB1P36, HMGB1P49, HMGB1P50, HMGB2,
HMGB3, HMGB3P18, HMGB3P22, HMGB3P25, HMGB3P28, HMGB3P29, HMGB3P4, HMGB3P6, HMGCL, HMGCLL1, HMGCR, HMGCS1, HMGCS2, HMGN1, HMGN1P10, HMGN1P13, HMGN1P15, HMGN1P16, HMGN1P17, HMGN1P31, HMGN1P34, HMGN1P5, HMGN1P8, HMGN1P9, HMGN2,
HMGN2P22, HMGN3, HMGN3-AS1, HMGN4, HMGN5, HMGXB3, HMGXB4, HMHB1, HMMR, HMOX1, HMOX2, HMSD, HMX1, HMX3, HNF1A, HNF1A-AS1, HNF1B, HNF4A, HNF4A-AS1, HNF4G, HNMT, HNRNPA0, HNRNPA1, HNRNPA1P19, HNRNPA1P34,
HNRNPA1P49, HNRNPA1P57, HNRNPA2B1, HNRNPA3, HNRNPA3P10, HNRNPA3P11, HNRNPA3P15, HNRNPA3P7, HNRNPAB, HNRNPC, HNRNPCP8, HNRNPD, HNRNPDL, HNRNPF, HNRNPH1, HNRNPH2, HNRNPH3, HNRNPK, HNRNPKP1, HNRNPKP3, HNRNPL, HNRNPLL, HNRNPLP1, HNRNPM, HNRNPR,
HNRNPU, HNRNPUL1, HNRNPUL2, HNRNPUL2-BSCL2, HOATZ, HOGA1, HOMER1, HOMER2, HOMER3, HOMEZ, HOOK1, HOOK2, HOOK3, HOPX, HORMAD1, HORMAD2, HORMAD2-AS1, HOTAIR, HOTAIRM1, HOXA-AS3, HOXA1, HOXA10, HOXA10-AS, HOXA10-HOXA9, HOXA11,
HOXA11-AS, HOXA13, HOXA2, HOXA3, HOXA4, HOXA5, HOXA6, HOXA7, HOXA9, HOXB-AS1, HOXB-AS3, HOXB-AS4, HOXB13, HOXB2, HOXB3, HOXB4, HOXB5, HOXB6, HOXB7, HOXB8, HOXB9, HOXC-AS1, HOXC-AS2, HOXC10, HOXC11,
HOXC12, HOXC13, HOXC13-AS, HOXC4, HOXC5, HOXC6, HOXC8, HOXC9, HOXD1, HOXD10, HOXD11, HOXD12, HOXD13, HOXD3, HOXD4, HOXD8, HOXD9, HP, HP1BP3, HPCA, HPCAL1, HPCAL4, HPD, HPDL, HPF1,
HPGD, HPGDS, HPN, HPN-AS1, HPRT1, HPS1, HPS3, HPS4, HPS5, HPS6, HPSE, HPSE2, HPX, HR, HRAS, HRAT17, HRC, HRCT1, HRG, HRH1, HRH2, HRH3, HRK, HROB, HS1BP3,
HS1BP3-IT1, HS2ST1, HS3ST1, HS3ST2, HS3ST3A1, HS3ST3B1, HS3ST4, HS3ST5, HS3ST6, HS6ST1, HS6ST3, hsa-mir-423, HSBP1, HSBP1L1, HSCB, HSD11B1, HSD11B1-AS1, HSD11B1L, HSD11B2, HSD17B1, HSD17B1-AS1, HSD17B10, HSD17B11, HSD17B12, HSD17B13,
HSD17B14, HSD17B1P1, HSD17B2, HSD17B4, HSD17B6, HSD17B7, HSD17B7P2, HSD17B8, HSD3B7, HSD52, HSDL1, HSDL2, HSF1, HSF2, HSF2BP, HSF4, HSF5, HSFY1P1, HSH2D, HSP90AA1, HSP90AB1, HSP90B1, HSP90B2P, HSPA12A, HSPA12A-AS1,
HSPA12B, HSPA13, HSPA14, HSPA1A, HSPA1B, HSPA1L, HSPA2, HSPA2-AS1, HSPA4, HSPA4L, HSPA5, HSPA5-DT, HSPA5P1, HSPA6, HSPA7, HSPA8, HSPA8P3, HSPA9, HSPB1, HSPB2, HSPB2-C11orf52, HSPB3, HSPB6, HSPB7, HSPB8,
HSPB9, HSPBAP1, HSPBP1, HSPD1, HSPE1, HSPE1-MOB4, HSPE1P22, HSPG2, HSPH1, HTATIP2, HTATSF1, HTD2, HTR1A, HTR1B, HTR1D, HTR1E, HTR2A, HTR2B, HTR2C, HTR3A, HTR3C, HTR3D, HTR3E, HTR3E-AS1, HTR4,
HTR5A, HTR5BP, HTR6, HTR7, HTR7P1, HTRA1, HTRA2, HTRA3, HTRA4, HTT, HTT-AS, HUNK, HUS1, HUS1B, HUWE1, HVCN1, HYAL1, HYAL2, HYAL3, HYAL4, HYCC1, HYCC2, HYDIN, HYI, HYI-AS1,
HYKK, HYLS1, HYMAI, HYOU1, HYOU1-AS1, HYPK, IAH1, IARS1, IARS2, IARS2P1, IBA57, IBA57-DT, IBTK, ICA1, ICA1L, ICAM1, ICAM2, ICAM3, ICAM4, ICAM4-AS1, ICAM5, ICE1, ICE2, ICMT, ICMT-DT,
ID1, ID2, ID2-AS1, ID3, ID4, IDE, IDH1, IDH1-AS1, IDH2, IDH3A, IDH3B, IDH3G, IDI1, IDI2, IDI2-AS1, IDNK, IDO1, IDO2, IDS, IDUA, IER2, IER3, IER3IP1, IER5, IER5L,
IFFO1, IFFO2, IFI16, IFI27, IFI27L1, IFI27L2, IFI30, IFI35, IFI44, IFI44L, IFI6, IFIH1, IFIT1, IFIT2, IFIT3, IFIT5, IFITM1, IFITM10, IFITM2, IFITM3, IFITM3P2, IFITM5, IFITM9P, IFNA1, IFNAR1,
IFNAR2, IFNAR2-IL10RB, IFNGR1, IFNGR2, IFNL3, IFNL4P1, IFNLR1, IFNWP19, IFNWP5, IFNWP9, IFRD1, IFRD2, IFT122, IFT140, IFT172, IFT20, IFT22, IFT25, IFT27, IFT38, IFT43, IFT46, IFT52, IFT54, IFT56,
IFT57, IFT70A, IFT70B, IFT74, IFT74-AS1, IFT80, IFT81, IFT88, IFTAP, IGBP1, IGBP1C, IGBP1P3, IGBP1P5, IGDCC3, IGDCC4, IGF1, IGF1R, IGF2, IGF2-AS, IGF2BP1, IGF2BP2, IGF2BP2-AS1, IGF2BP3, IGF2R, IGFALS,
IGFBP1, IGFBP2, IGFBP3, IGFBP4, IGFBP5, IGFBP6, IGFBP7, IGFBP7-AS1, IGFBPL1, IGFL2, IGFL2-AS1, IGFL3, IGFL4, IGFLR1, IGFN1, IGHA1, IGHA2, IGHD, IGHD1-14, IGHD1-20, IGHD1-26, IGHD1-7, IGHD2-15, IGHD2-21, IGHD3-10,
IGHD3-16, IGHD3-22, IGHD3-3, IGHD3-9, IGHD4-17, IGHD4-23, IGHD4-4, IGHD5-12, IGHD5-18, IGHD5-24, IGHD6-13, IGHD6-19, IGHD6-25, IGHD7-27, IGHE, IGHEP1, IGHG1, IGHG2, IGHG3, IGHJ1, IGHJ1P, IGHJ2, IGHJ2P, IGHJ3, IGHJ3P,
IGHJ6, IGHM, IGHMBP2, IGHV1-14, IGHV1-17, IGHV1-18, IGHV1-2, IGHV1-24, IGHV1-3, IGHV1-58, IGHV1OR21-1, IGHV2-26, IGHV2-5, IGHV3-16, IGHV3-23, IGHV3-25, IGHV3-32, IGHV3-35, IGHV3-52, IGHV3-63, IGHV3-73, IGHV3-75, IGHV3-76, IGHV4-55, IGHV5-51,
IGHV7-27, IGHV7-34-1, IGHV7-56, IGHVII-22-1, IGHVII-33-1, IGHVII-44-2, IGHVII-51-2, IGHVII-53-1, IGHVII-62-1, IGHVII-78-1, IGHVIII-2-1, IGHVIII-47-1, IGHVIII-5-1, IGHVIII-76-1, IGKC, IGKV1-22, IGKV2D-40, IGKV6D-41, IGLC1, IGLCOR22-2, IGLL1, IGLV1-36, IGLV1-40, IGLV1-41, IGLV1-44,
IGLV1-47, IGLV1-51, IGLV11-55, IGLV2-14, IGLV2-18, IGLV2-23, IGLV2-28, IGLV2-33, IGLV2-8, IGLV3-10, IGLV3-16, IGLV3-21, IGLV3-22, IGLV3-32, IGLV3-6, IGLV4-60, IGLV4-69, IGLV6-57, IGLV7-46, IGLV9-49, IGLVI-42, IGLVIV-53, IGLVV-58, IGLVV-66, IGLVVII-41-1,
IGSF1, IGSF10, IGSF11, IGSF21, IGSF22, IGSF23, IGSF3, IGSF5, IGSF6, IGSF8, IGSF9, IGSF9B, IHH, IHO1, IK, IKBIP, IKBKB, IKBKB-DT, IKBKE, IKBKG, IKBKGP1, IKZF1, IKZF2, IKZF3, IKZF4,
IKZF5, IL10, IL10RA, IL10RB, IL11, IL11RA, IL12A, IL12A-AS1, IL12B, IL12RB1, IL12RB2, IL13, IL13RA1, IL15, IL15RA, IL16, IL17B, IL17C, IL17D, IL17RA, IL17RB, IL17RC, IL17RD, IL17RE, IL17REL,
IL18, IL18BP, IL18R1, IL19, IL1R1, IL1R2, IL1RAP, IL1RAPL2, IL1RN, IL2, IL20, IL20RA, IL20RB, IL21-AS1, IL21R, IL21R-AS1, IL22, IL22RA1, IL23A, IL25, IL27, IL27RA, IL2RA, IL2RB, IL3,
IL31RA, IL32, IL33, IL33R, IL34, IL36R, IL36RN, IL37, IL38, IL3RA, IL40, IL4I1, IL4R, IL5, IL5RA, IL6, IL6-AS1, IL6R, IL6R-AS1, IL6RP1, IL6ST, IL6ST-DT, IL7, IL7R, IL9,
IL9R, IL9RP2, IL9RP5, IL9RP6, ILDR1, ILDR2, ILF2, ILF3, ILF3-DT, ILK, ILKAP, ILRUN, ILRUN-AS1, IMMP1L, IMMP2L, IMMT, IMMTP1, IMP3, IMP4, IMPA1, IMPA2, IMPACT, IMPDH1, IMPDH2, IMPG1,
INA, INAFM1, INAFM2, INAVA, INCA1, INCENP, INF2, ING1, ING2, ING2-DT, ING3, ING4, ING5, INGX, INHA, INHBA, INHBA-AS1, INHBB, INHBE, INIP, INKA1, INKA2, INKA2-AS1, INMT, INMT-MINDY4,
INO80, INO80B, INO80B-WBP1, INO80C, INO80D, INO80E, INPP1, INPP4A, INPP4B, INPP5A, INPP5B, INPP5D, INPP5E, INPP5F, INPP5J, INPP5K, INPPL1, INS, INS-IGF2, INSC, INSIG1, INSIG1-DT, INSIG2, INSL4, INSL6,
INSM1, INSM2, INSR, INSRR, INSYN1, INSYN2A, INSYN2B, INTS1, INTS10, INTS11, INTS12, INTS13, INTS14, INTS15, INTS2, INTS3, INTS4, INTS4P1, INTS5, INTS6, INTS6-AS1, INTS6L, INTS6L-AS1, INTS6P1, INTS7,
INTS8, INTS9, INTU, INVS, IP6K1, IP6K2, IP6K3, IPCEF1, IPMK, IPO11, IPO13, IPO4, IPO5, IPO7, IPO8, IPO8P1, IPO9, IPO9-AS1, IPPK, IQANK1, IQCA1-AS1, IQCB1, IQCC, IQCE, IQCF1,
IQCF3, IQCF5, IQCH, IQCH-AS1, IQCJ, IQCJ-SCHIP1, IQCK, IQCK-AS1, IQCN, IQGAP1, IQGAP2, IQGAP2-AS1, IQGAP3, IQSEC1, IQSEC2, IQSEC3, IQSEC3-AS3, IQSEC3P2, IQSEC3P3, IQUB, IRAG1, IRAG1-AS1, IRAG2, IRAK1, IRAK1BP1,
IRAK2, IRAK3, IRAK4, IREB2, IRF1, IRF2, IRF2-DT, IRF2BP1, IRF2BP2, IRF2BPL, IRF3, IRF4, IRF5, IRF6, IRF7, IRF8, IRF9, IRGC, IRGM, IRGQ, IRS1, IRS2, IRX1, IRX2, IRX3,
IRX4, IRX5, IRX6, ISCA1, ISCA2, ISCU, ISG15, ISG20, ISG20L2, ISL1, ISL1-DT, ISL2, ISLR, ISLR2, ISLR2-AS1, ISM2, ISOC1, ISOC2, IST1, ISY1, ISY1-RAB43, ISYNA1, ITCH, ITFG1, ITFG2,
ITFG2-AS1, ITGA1, ITGA10, ITGA11, ITGA2, ITGA2-AS1, ITGA2B, ITGA3, ITGA4, ITGA5, ITGA6, ITGA7, ITGA8, ITGA9, ITGA9-AS1, ITGAD, ITGAE, ITGAL, ITGAM, ITGAV, ITGAX, ITGB1, ITGB1-DT, ITGB1BP1, ITGB1BP2,
ITGB2, ITGB2-AS1, ITGB3, ITGB3BP, ITGB4, ITGB5, ITGB6, ITGB7, ITGB8, ITGB8-AS1, ITGBL1, ITIH1, ITIH2, ITIH3, ITIH4, ITIH5, ITIH6, ITK, ITLN1, ITLN2, ITM2A, ITM2B, ITM2C, ITPA, ITPK1,
ITPK1-AS1, ITPKA, ITPKB, ITPKB-IT1, ITPKC, ITPR1, ITPR1-DT, ITPR2, ITPR3, ITPRID1, ITPRID2, ITPRIP, ITPRIPL1, ITPRIPL2, ITSN1, ITSN2, IVD, IVL, IVNS1ABP, IWS1, IYD, IZUMO1, IZUMO1R, IZUMO2, IZUMO4,
JADE1, JADE2, JADE3, JAG1, JAG2, JAGN1, JAK1, JAK2, JAK3, JAKMIP1, JAKMIP1-DT, JAKMIP2, JAKMIP3, JAM2, JAM3, JAML, JARID2, JARID2-AS1, JAZF1, JCAD, JDP2, JHY, JKAMP, JMJD1C, JMJD1C-AS1,
JMJD4, JMJD4P1, JMJD6, JMJD7, JMJD7-PLA2G4B, JMJD8, JMY, JOSD1, JOSD2, JPH1, JPH2, JPH3, JPH4, JPT1, JPT2, JPX, JRK, JRKL, JSRP1, JTB, JTB-DT, JTBP1, JUN, JUNB, JUND,
JUP, KALRN, KANK1, KANK1-AS1, KANK2, KANK3, KANK4, KANSL1, KANSL1-AS1, KANSL1L, KANSL2, KANSL3, KANTR, KARS1, KARS1P2, KASH5, KAT14, KAT2A, KAT2B, KAT5, KAT6A, KAT6B, KAT7, KAT8, KATNA1,
KATNAL1, KATNAL2, KATNB1, KATNBL1, KATNIP, KAZALD1, KAZALD1-DT, KAZN, KBTBD11, KBTBD11-AS1, KBTBD11-OT1, KBTBD12, KBTBD13, KBTBD2, KBTBD3, KBTBD4, KBTBD6, KBTBD6-DT, KBTBD7, KBTBD8, KC877392.1, KCMF1, KCNA2, KCNA3, KCNA4,
KCNA6-AS1, KCNAB1, KCNAB2, KCNAB3, KCNB1, KCNB2, KCNC1, KCNC2, KCNC3, KCNC4, KCNC4-DT, KCND1, KCND2, KCND3, KCND3-AS1, KCND3-IT1, KCNE1, KCNE2, KCNE3, KCNE4, KCNE5, KCNF1, KCNG1, KCNG2, KCNG3,
KCNG4, KCNH1, KCNH2, KCNH3, KCNH4, KCNH5, KCNH6, KCNH7, KCNH7-AS1, KCNH8, KCNIP1, KCNIP1-AS1, KCNIP1-OT1, KCNIP2, KCNIP2-AS1, KCNIP3, KCNIP4, KCNJ1, KCNJ10, KCNJ11, KCNJ12, KCNJ13, KCNJ15, KCNJ2, KCNJ2-AS1,
KCNJ3, KCNJ4, KCNJ5, KCNJ5-AS1, KCNJ6, KCNJ8, KCNJ9, KCNK1, KCNK10, KCNK12, KCNK13, KCNK15, KCNK16, KCNK2, KCNK3, KCNK4, KCNK4-CATSPERZ, KCNK5, KCNK6, KCNK7, KCNK9, KCNMA1, KCNMA1-AS1, KCNMB1, KCNMB2,
KCNMB3, KCNMB4, KCNN1, KCNN2, KCNN3, KCNN4, KCNQ1, KCNQ1-AS1, KCNQ1DN, KCNQ1OT1, KCNQ2, KCNQ3, KCNQ4, KCNQ5, KCNS1, KCNS2, KCNS3, KCNT1, KCNT2, KCNV1, KCP, KCTD1, KCTD10, KCTD11, KCTD12,
KCTD13, KCTD14, KCTD15, KCTD16, KCTD17, KCTD18, KCTD19, KCTD2, KCTD20, KCTD21, KCTD21-AS1, KCTD3, KCTD5, KCTD6, KCTD7, KCTD8, KCTD9, KDELR1, KDELR2, KDELR3, KDF1, KDM1A, KDM1B, KDM2A, KDM2B,
KDM3A, KDM3B, KDM4A, KDM4B, KDM4C, KDM4D, KDM5A, KDM5B, KDM5C, KDM6A, KDM6B, KDM7A, KDM7A-DT, KDM8, KDR, KDSR, KDSR-DT, KEAP1, KEL, KF456478.1, KF459542.1, KGD4, KHDC1, KHDC1-AS1, KHDC4,
KHDRBS1, KHDRBS2, KHDRBS3, KHK, KHNYN, KHSRP, KHSRPP1, KIAA0040, KIAA0232, KIAA0319, KIAA0319L, KIAA0408, KIAA0513, KIAA0586, KIAA0753, KIAA0825, KIAA0930, KIAA1143, KIAA1143P2, KIAA1191, KIAA1191P2, KIAA1210, KIAA1217, KIAA1328, KIAA1328P1,
KIAA1549, KIAA1586, KIAA1614, KIAA1614-AS1, KIAA1671, KIAA1671-AS1, KIAA1755, KIAA1958, KIAA2012, KIAA2013, KIAA2013P1, KICS2, KIDINS220, KIF11, KIF12, KIF13A, KIF13B, KIF14, KIF15, KIF16B, KIF17, KIF18A, KIF18B, KIF19, KIF1A,
KIF1B, KIF1C, KIF20A, KIF20B, KIF21A, KIF21B, KIF22, KIF23, KIF23-AS1, KIF25, KIF26A, KIF26B, KIF27, KIF2A, KIF2B, KIF2C, KIF3A, KIF3AP1, KIF3B, KIF3C, KIF4A, KIF4B, KIF5A, KIF5B, KIF5C,
KIF6, KIF7, KIF9, KIFAP3, KIFBP, KIFC1, KIFC2, KIFC3, KILH, KIN, KIR2DL1, KIR2DP1, KIR2DS4, KIR3DL1, KIR3DL3, KIR3DP1, KIRREL1, KIRREL2, KIRREL3, KIRREL3-AS3, KISS1R, KIT, KITLG, KIZ, KL,
KLB, KLC1, KLC2, KLC3, KLC4, KLF1, KLF10, KLF11, KLF13, KLF14, KLF15, KLF16, KLF17, KLF17P2, KLF2, KLF2-DT, KLF2P2, KLF2P4, KLF3, KLF4, KLF5, KLF6, KLF7, KLF8, KLF9,
KLHDC1, KLHDC10, KLHDC2, KLHDC3, KLHDC4, KLHDC7A, KLHDC8A, KLHDC8B, KLHDC9, KLHL10, KLHL11, KLHL12, KLHL13, KLHL15, KLHL17, KLHL18, KLHL2, KLHL20, KLHL21, KLHL22, KLHL24, KLHL25, KLHL26, KLHL27, KLHL28,
KLHL29, KLHL3, KLHL30, KLHL31, KLHL32, KLHL33, KLHL34, KLHL35, KLHL36, KLHL38, KLHL4, KLHL40, KLHL41, KLHL42, KLHL5, KLHL6, KLHL6-AS1, KLHL7, KLHL8, KLHL9, KLK1, KLK10, KLK11, KLK13, KLK15,
KLK2, KLK3, KLK4, KLK5, KLK6, KLK7, KLK8, KLKB1, KLKP1, KLLN, KLRC1, KLRG1, KLRG2, KLRK1, KLRK1-AS1, KMO, KMT2A, KMT2B, KMT2C, KMT2D, KMT2E, KMT5A, KMT5AP2, KMT5AP3, KMT5B,
KMT5C, KNCN, KNDC1, KNG1, KNL1, KNOP1, KNSTRN, KNTC1, KPNA1, KPNA2, KPNA2P1, KPNA3, KPNA4, KPNA5, KPNA6, KPNA7, KPNB1, KPNB1-DT, KPRP, KPTN, KRABD1, KRABD1-AS1, KRABD2, KRABD3, KRABD4,
KRABD5, KRAS, KRCC1, KREMEN1, KREMEN2, KRI1, KRIT1, KRR1, KRT10, KRT10-AS1, KRT13, KRT14, KRT15, KRT16, KRT16P6, KRT17, KRT18, KRT18P12, KRT18P13, KRT18P14, KRT18P15, KRT18P16, KRT18P17, KRT18P18, KRT18P2,
KRT18P20, KRT18P21, KRT18P22, KRT18P23, KRT18P26, KRT18P27, KRT18P31, KRT18P32, KRT18P34, KRT18P36, KRT18P38, KRT18P4, KRT18P41, KRT18P42, KRT18P46, KRT18P48, KRT18P51, KRT18P52, KRT18P53, KRT18P55, KRT18P56, KRT18P57, KRT18P58, KRT18P59, KRT18P60,
KRT18P61, KRT18P64, KRT18P65, KRT18P67, KRT18P7, KRT19, KRT19P2, KRT2, KRT20, KRT222, KRT223P, KRT23, KRT24, KRT26, KRT27, KRT3, KRT32, KRT33A, KRT33B, KRT34, KRT36, KRT37, KRT39, KRT4, KRT40,
KRT42P, KRT5, KRT6A, KRT6C, KRT7, KRT7-AS, KRT71, KRT73-AS1, KRT74, KRT76, KRT78, KRT79, KRT8, KRT80, KRT81, KRT82, KRT83, KRT84, KRT85, KRT86, KRT87P, KRT89P, KRT8P12, KRT8P14, KRT8P18,
KRT8P19, KRT8P20, KRT8P22, KRT8P28, KRT8P31, KRT8P32, KRT8P33, KRT8P36, KRT8P37, KRT8P38, KRT8P39, KRT8P41, KRT8P44, KRT8P45, KRT8P50, KRT8P52, KRT8P7, KRT8P8, KRT8P9, KRTAP1-4, KRTAP1-5, KRTAP10-1, KRTAP10-10, KRTAP10-12, KRTAP10-2,
KRTAP10-4, KRTAP10-6, KRTAP10-7, KRTAP10-9, KRTAP12-1, KRTAP12-3, KRTAP12-4, KRTAP12-5P, KRTAP17-1, KRTAP19-1, KRTAP19-2, KRTAP19-3, KRTAP19-4, KRTAP19-5, KRTAP2-1, KRTAP2-3, KRTAP20-2, KRTAP21-2, KRTAP27-1, KRTAP3-1, KRTAP3-3, KRTAP3-4P, KRTAP4-3, KRTAP4-5, KRTAP4-6,
KRTAP4-7, KRTAP4-8, KRTAP4-9, KRTAP5-10, KRTAP5-11, KRTAP5-14P, KRTAP5-3, KRTAP5-5, KRTAP5-6, KRTAP5-7, KRTAP5-8, KRTAP5-9, KRTAP5-AS1, KRTAP6-1, KRTAP6-2, KRTAP7-1, KRTAP8-1, KRTAP9-1, KRTAP9-10P, KRTAP9-3, KRTAP9-6, KRTAP9-8, KRTAP9-9, KRTCAP2, KRTCAP3,
KRTDAP, KSR1, KSR2, KTN1, KTN1-AS1, KU-MEL-3, KXD1, KY, KYAT1, KYAT3, KYNU, L1CAM, L1CAM-AS1, L2HGDH, L3HYPDH, L3MBTL1, L3MBTL2, L3MBTL3, L3MBTL4, LACC1, LACRT, LACTB, LACTB2, LACTB2-AS1, LAD1,
LAG3, LAGE3, LAIR1, LAIR2, LALBA, LAMA1, LAMA2, LAMA3, LAMA4, LAMA5, LAMA5-AS1, LAMB1, LAMB2, LAMB3, LAMB4, LAMC1, LAMC1-AS1, LAMC2, LAMC3, LAMP1, LAMP2, LAMP3, LAMP5-AS1, LAMTOR1, LAMTOR2,
LAMTOR3, LAMTOR4, LAMTOR5, LAMTOR5-AS1, LANCL1, LANCL2, LANCL3, LAP3, LAP3P2, LAPTM4A, LAPTM4B, LAPTM5, LARGE-AS1, LARGE1, LARGE1-AS1, LARGE2, LARP1, LARP1B, LARP1BP1, LARP4, LARP4B, LARP4B-DT, LARP6, LARP7, LARP7P1,
LARP7P2, LARP7P4, LARS1, LARS2, LAS1L, LASP1, LAT, LAT2, LATS1, LATS2, LAX1, LAYN, LBH, LBHD1, LBHD2, LBR, LBX1, LBX1-AS1, LBX2, LCA5, LCA5L, LCAT, LCDR, LCE1B, LCE1C,
LCE1E, LCE2C, LCE3A, LCE3D, LCE6A, LCEP1, LCEP2, LCIIAR, LCK, LCLAT1, LCMT1, LCMT1-AS1, LCMT1-AS2, LCMT2, LCN1, LCN10, LCN12, LCN15, LCN1P1, LCN2, LCN6, LCN8, LCN9, LCNL1, LCOR,
LCORL, LCP1, LCP2, LCT-AS1, LCTL, LDAF1, LDAH, LDB1, LDB2, LDB3, LDC1P, LDHA, LDHAL6A, LDHAL6B, LDHB, LDHBP1, LDHC, LDHD, LDLR, LDLRAD1, LDLRAD2, LDLRAD3, LDLRAD4, LDLRAD4-AS1, LDLRAD4-AS3,
LDLRAP1, LDOC1, LECT2, LEF1, LEF1-AS1, LEFTY1, LEFTY2, LEFTY3P, LEKR1, LEMD1, LEMD1-AS1, LEMD1-DT, LEMD2, LEMD3, LENEP, LENG1, LENG8, LENG8-AS1, LENG9, LEO1, LEP, LEPR, LEPROT, LEPROTL1, LERFS,
LETM1, LETM1P1, LETM2, LETMD1, LETR1, LFNG, LGALS1, LGALS12, LGALS2, LGALS3, LGALS3BP, LGALS4, LGALS7, LGALS7B, LGALS8, LGALS8-AS1, LGALS9, LGALS9C, LGALSL, LGI1, LGI2, LGI3, LGI4, LGMN, LGR4,
LGR4-AS1, LGR5, LGR6, LHB, LHCGR, LHFPL1, LHFPL2, LHFPL3, LHFPL3-AS1, LHFPL4, LHFPL5, LHFPL6, LHPP, LHX1, LHX1-DT, LHX2, LHX2-AS1, LHX3, LHX4, LHX5, LHX6, LHX8, LHX9, LIAS, LIAT1,
LIF, LIF-AS1, LIF-AS2, LIFR, LIFR-AS1, LIG1, LIG3, LIG4, LILRA2, LILRB1, LILRB3, LILRB4, LILRB5, LIM2, LIMA1, LIMCH1, LIMD1, LIMD2, LIME1, LIMK1, LIMK2, LIMS1, LIMS1-AS1, LIMS2, LIN28A,
LIN28B, LIN28B-AS1, LIN37, LIN52, LIN54, LIN7B, LIN7C, LIN9, LINC-PINT, LINC00028, LINC00051, LINC00052, LINC00106, LINC00112, LINC00160, LINC00161, LINC00163, LINC00165, LINC00173, LINC00174, LINC00184, LINC00189, LINC00200, LINC00207, LINC00208,
LINC00216, LINC00222, LINC00229, LINC00237, LINC00239, LINC00240, LINC00242, LINC00243, LINC00244, LINC00254, LINC00261, LINC00269, LINC00272, LINC00283, LINC00294, LINC00297, LINC00301, LINC00302, LINC00303, LINC00304, LINC00308, LINC00309, LINC00310, LINC00311, LINC00323,
LINC00324, LINC00327, LINC00334, LINC00336, LINC00339, LINC00343, LINC00345, LINC00347, LINC00351, LINC00354, LINC00364, LINC00365, LINC00383, LINC00385, LINC00397, LINC00424, LINC00426, LINC00427, LINC00452, LINC00454, LINC00462, LINC00463, LINC00466, LINC00467, LINC00469,
LINC00471, LINC00472, LINC00473, LINC00477, LINC00479, LINC00484, LINC00485, LINC00486, LINC00487, LINC00488, LINC00489, LINC00491, LINC00494, LINC00501, LINC00504, LINC00506, LINC00513, LINC00517, LINC00523, LINC00536, LINC00540, LINC00543, LINC00552, LINC00554, LINC00560,
LINC00562, LINC00563, LINC00567, LINC00570, LINC00572, LINC00574, LINC00578, LINC00581, LINC00592, LINC00601, LINC00602, LINC00604, LINC00605, LINC00606, LINC00607, LINC00609, LINC00612, LINC00618, LINC00619, LINC00620, LINC00622, LINC00624, LINC00628, LINC00629, LINC00632,
LINC00635, LINC00639, LINC00642, LINC00652, LINC00654, LINC00658, LINC00659, LINC00661, LINC00662, LINC00664, LINC00665, LINC00667, LINC00668, LINC00670, LINC00671, LINC00676, LINC00680, LINC00682, LINC00685, LINC00687, LINC00689, LINC00690, LINC00703, LINC00705, LINC00706,
LINC00707, LINC00708, LINC00710, LINC00836, LINC00837, LINC00839, LINC00841, LINC00845, LINC00846, LINC00847, LINC00851, LINC00853, LINC00856, LINC00857, LINC00862, LINC00863, LINC00867, LINC00868, LINC00869, LINC00870, LINC00871, LINC00877, LINC00879, LINC00880, LINC00881,
LINC00885, LINC00886, LINC00896, LINC00898, LINC00901, LINC00904, LINC00908, LINC00910, LINC00911, LINC00917, LINC00921, LINC00922, LINC00924, LINC00926, LINC00927, LINC00928, LINC00929, LINC00933, LINC00934, LINC00937, LINC00939, LINC00940, LINC00941, LINC00942, LINC00943,
LINC00945, LINC00954, LINC00957, LINC00960, LINC00964, LINC00968, LINC00974, LINC00989, LINC00993, LINC01003, LINC01010, LINC01011, LINC01012, LINC01013, LINC01014, LINC01016, LINC01018, LINC01020, LINC01022, LINC01028, LINC01029, LINC01036, LINC01038, LINC01053, LINC01056,
LINC01069, LINC01072, LINC01082, LINC01089, LINC01090, LINC01091, LINC01093, LINC01095, LINC01097, LINC01098, LINC01100, LINC01101, LINC01104, LINC01107, LINC01108, LINC01115, LINC01116, LINC01117, LINC01121, LINC01124, LINC01126, LINC01128, LINC01132, LINC01133, LINC01134,
LINC01139, LINC01140, LINC01142, LINC01143, LINC01144, LINC01145, LINC01148, LINC01149, LINC01152, LINC01159, LINC01162, LINC01168, LINC01169, LINC01177, LINC01191, LINC01192, LINC01193, LINC01194, LINC01198, LINC01201, LINC01203, LINC01204, LINC01205, LINC01206, LINC01209,
LINC01210, LINC01217, LINC01224, LINC01227, LINC01229, LINC01231, LINC01233, LINC01234, LINC01235, LINC01239, LINC01250, LINC01252, LINC01254, LINC01255, LINC01257, LINC01258, LINC01260, LINC01264, LINC01266, LINC01267, LINC01270, LINC01271, LINC01273, LINC01275, LINC01276,
LINC01278, LINC01280, LINC01282, LINC01283, LINC01285, LINC01287, LINC01290, LINC01291, LINC01293, LINC01298, LINC01299, LINC01300, LINC01303, LINC01304, LINC01305, LINC01315, LINC01322, LINC01331, LINC01336, LINC01339, LINC01347, LINC01348, LINC01350, LINC01352, LINC01353,
LINC01354, LINC01356, LINC01359, LINC01366, LINC01376, LINC01381, LINC01391, LINC01395, LINC01396, LINC01398, LINC01402, LINC01404, LINC01409, LINC01410, LINC01411, LINC01413, LINC01414, LINC01419, LINC01425, LINC01426, LINC01427, LINC01429, LINC01431, LINC01435, LINC01441,
LINC01444, LINC01446, LINC01447, LINC01448, LINC01450, LINC01451, LINC01455, LINC01456, LINC01460, LINC01465, LINC01467, LINC01470, LINC01471, LINC01481, LINC01482, LINC01483, LINC01484, LINC01485, LINC01487, LINC01494, LINC01497, LINC01499, LINC01500, LINC01501, LINC01502,
LINC01503, LINC01504, LINC01506, LINC01508, LINC01511, LINC01513, LINC01514, LINC01520, LINC01523, LINC01524, LINC01531, LINC01535, LINC01541, LINC01547, LINC01549, LINC01550, LINC01551, LINC01553, LINC01554, LINC01555, LINC01558, LINC01559, LINC01562, LINC01563, LINC01564,
LINC01565, LINC01567, LINC01569, LINC01572, LINC01574, LINC01581, LINC01582, LINC01583, LINC01585, LINC01586, LINC01587, LINC01589, LINC01591, LINC01592, LINC01600, LINC01605, LINC01606, LINC01607, LINC01611, LINC01613, LINC01619, LINC01623, LINC01625, LINC01627, LINC01629,
LINC01635, LINC01637, LINC01638, LINC01639, LINC01641, LINC01644, LINC01657, LINC01664, LINC01667, LINC01668, LINC01671, LINC01679, LINC01686, LINC01687, LINC01690, LINC01692, LINC01694, LINC01696, LINC01697, LINC01699, LINC01703, LINC01704, LINC01708, LINC01711, LINC01718,
LINC01721, LINC01728, LINC01730, LINC01736, LINC01737, LINC01738, LINC01739, LINC01742, LINC01743, LINC01744, LINC01745, LINC01750, LINC01751, LINC01757, LINC01762, LINC01767, LINC01770, LINC01775, LINC01778, LINC01779, LINC01780, LINC01781, LINC01782, LINC01783, LINC01785,
LINC01788, LINC01797, LINC01800, LINC01805, LINC01806, LINC01807, LINC01809, LINC01811, LINC01812, LINC01815, LINC01816, LINC01817, LINC01818, LINC01819, LINC01820, LINC01824, LINC01825, LINC01827, LINC01829, LINC01833, LINC01837, LINC01840, LINC01843, LINC01844, LINC01847,
LINC01852, LINC01854, LINC01856, LINC01864, LINC01867, LINC01870, LINC01871, LINC01872, LINC01874, LINC01875, LINC01876, LINC01884, LINC01885, LINC01886, LINC01888, LINC01890, LINC01893, LINC01895, LINC01898, LINC01902, LINC01903, LINC01906, LINC01909, LINC01914, LINC01915,
LINC01919, LINC01922, LINC01925, LINC01929, LINC01931, LINC01932, LINC01933, LINC01940, LINC01944, LINC01946, LINC01947, LINC01950, LINC01954, LINC01956, LINC01960, LINC01961, LINC01962, LINC01964, LINC01968, LINC01969, LINC01970, LINC01972, LINC01973, LINC01978, LINC01979,
LINC01985, LINC01987, LINC01988, LINC01990, LINC01992, LINC01993, LINC01998, LINC02002, LINC02003, LINC02008, LINC02010, LINC02011, LINC02014, LINC02015, LINC02016, LINC02018, LINC02022, LINC02024, LINC02026, LINC02028, LINC02029, LINC02037, LINC02039, LINC02042, LINC02043,
LINC02048, LINC02052, LINC02054, LINC02055, LINC02056, LINC02057, LINC02064, LINC02067, LINC02068, LINC02069, LINC02071, LINC02072, LINC02074, LINC02076, LINC02078, LINC02080, LINC02082, LINC02090, LINC02093, LINC02098, LINC02099, LINC02102, LINC02104, LINC02105, LINC02108,
LINC02112, LINC02115, LINC02118, LINC02120, LINC02122, LINC02125, LINC02126, LINC02130, LINC02138, LINC02139, LINC02145, LINC02148, LINC02149, LINC02153, LINC02154, LINC02166, LINC02167, LINC02168, LINC02171, LINC02172, LINC02175, LINC02179, LINC02181, LINC02189, LINC02191,
LINC02193, LINC02195, LINC02199, LINC02200, LINC02201, LINC02202, LINC02204, LINC02205, LINC02210, LINC02212, LINC02213, LINC02217, LINC02218, LINC02219, LINC02223, LINC02225, LINC02226, LINC02230, LINC02235, LINC02236, LINC02240, LINC02241, LINC02243, LINC02245, LINC02247,
LINC02251, LINC02256, LINC02259, LINC02268, LINC02271, LINC02272, LINC02274, LINC02275, LINC02280, LINC02281, LINC02282, LINC02285, LINC02288, LINC02289, LINC02292, LINC02293, LINC02294, LINC02303, LINC02304, LINC02307, LINC02310, LINC02314, LINC02316, LINC02317, LINC02318
